Organism: Mus musculus (genes given as human orthologs)
Source: Harmonizome dataset MPO Gene-Phenotype Associations
Set type: phenotype
Association: gene-phenotype associations from phenotyping studies of knockout mice
Measurement: association by various assays depending on phenotype

Genes (104):
- TNFSF11 (TNF superfamily member 11)
- TLR4 (toll like receptor 4)
- EPAS1 (endothelial PAS domain protein 1)
- PREP (prolyl endopeptidase)
- LDHA (lactate dehydrogenase A)
- CTSG (cathepsin G)
- FECH (ferrochelatase)
- NFKB2 (nuclear factor kappa B subunit 2)
- FOXP3 (forkhead box P3)
- LGMN (legumain)
- MARVELD2 (MARVEL domain containing 2)
- PRDX2 (peroxiredoxin 2)
- ALOX15 (arachidonate 15-lipoxygenase)
- CCNE1 (cyclin E1)
- UNC93B1 (unc-93B1 regulator of TLR signaling)
- SPI1 (Spi-1 proto-oncogene)
- TNF (tumor necrosis factor)
- TMPRSS6 (transmembrane serine protease 6)
- PRDX1 (peroxiredoxin 1)
- SPIC (Spi-C transcription factor)
- EPGN (epithelial mitogen)
- STEAP3 (STEAP3 metalloreductase)
- DCK (deoxycytidine kinase)
- BCL2L11 (BCL2 like 11)
- PPP1R15A (protein phosphatase 1 regulatory subunit 15A)
- HCST (hematopoietic cell signal transducer)
- MFGE8 (milk fat globule EGF and factor V/VIII domain containing)
- ZFPM1 (zinc finger protein, FOG family member 1)
- TLR8 (toll like receptor 8)
- RELB (RELB proto-oncogene, NF-kB subunit)
- HK1 (hexokinase 1)
- C4A (complement C4A (Chido/Rodgers blood group))
- APOE (apolipoprotein E)
- GPI (glucose-6-phosphate isomerase)
- GBA1 (glucosylceramidase beta 1)
- DIAPH1 (diaphanous related formin 1)
- BCO2 (beta-carotene oxygenase 2)
- MC2R (melanocortin 2 receptor)
- VHL (von Hippel-Lindau tumor suppressor)
- KLF1 (KLF transcription factor 1)
- INPP5D (inositol polyphosphate-5-phosphatase D)
- EPB42 (erythrocyte membrane protein band 4.2)
- MIR451A (microRNA 451a)
- CDKN1B (cyclin dependent kinase inhibitor 1B)
- PLA2G15 (phospholipase A2 group XV)
- TAL1 (TAL bHLH transcription factor 1, erythroid differentiation factor)
- PRKAA1 (protein kinase AMP-activated catalytic subunit alpha 1)
- LTA (lymphotoxin alpha)
- NPM1 (nucleophosmin 1)
- KISS1R (KISS1 receptor)
- ULK1 (unc-51 like autophagy activating kinase 1)
- PAPPA2 (pappalysin 2)
- DBNL (drebrin like)
- ANK1 (ankyrin 1)
- OCA2 (OCA2 melanosomal transmembrane protein)
- TBK1 (TANK binding kinase 1)
- SLC11A2 (solute carrier family 11 member 2)
- DUSP6 (dual specificity phosphatase 6)
- GLMP (glycosylated lysosomal membrane protein)
- TPI1 (triosephosphate isomerase 1)
- LIPA (lipase A, lysosomal acid type)
- CD72 (CD72 molecule)
- PFKM (phosphofructokinase, muscle)
- CDKN1A (cyclin dependent kinase inhibitor 1A)
- ADD2 (adducin 2)
- GATA1 (GATA binding protein 1)
- ITGAD (integrin subunit alpha D)
- MYC (MYC proto-oncogene, bHLH transcription factor)
- RC3H1 (ring finger and CCCH-type domains 1)
- NFE2L2 (NFE2 like bZIP transcription factor 2)
- E2F2 (E2F transcription factor 2)
- MARK2 (microtubule affinity regulating kinase 2)
- TNFRSF13B (TNF receptor superfamily member 13B)
- KCNN4 (potassium calcium-activated channel subfamily N member 4)
- MIR144 (microRNA 144)
- SLC20A1 (solute carrier family 20 member 1)
- AIRE (autoimmune regulator)
- KLF3 (KLF transcription factor 3)
- PGM3 (phosphoglucomutase 3)
- TRAF3IP2 (TRAF3 interacting protein 2)
- NDFIP1 (Nedd4 family interacting protein 1)
- SPTA1 (spectrin alpha, erythrocytic 1)
- EPO (erythropoietin)
- FASLG (Fas ligand)
- SLC7A7 (solute carrier family 7 member 7)
- FAS (Fas cell surface death receptor)
- DIDO1 (death inducer-obliterator 1)
- CXCR2 (C-X-C motif chemokine receptor 2)
- CSF1R (colony stimulating factor 1 receptor)
- CORO1A (coronin 1A)
- TTC7A (tetratricopeptide repeat domain 7A)
- EGLN1 (egl-9 family hypoxia inducible factor 1)
- SLC4A4 (solute carrier family 4 member 4)
- EGR1 (early growth response 1)
- HSH2D (hematopoietic SH2 domain containing)
- USP21 (ubiquitin specific peptidase 21)
- CYCS (cytochrome c, somatic)
- NR1H4 (nuclear receptor subfamily 1 group H member 4)
- AGPAT2 (1-acylglycerol-3-phosphate O-acyltransferase 2)
- IL10RB (interleukin 10 receptor subunit beta)
- TNIP1 (TNFAIP3 interacting protein 1)
- BOK (BCL2 family apoptosis regulator BOK)
- AHR (aryl hydrocarbon receptor)
- DCC (DCC netrin 1 receptor)

Gene list: increased spleen weight
greater than average weight of the organ that functions to filter blood and to store red corpuscles and platelets (Mammalian Phenotype Ontology, MP_0004952)
Link: http://www.informatics.jax.org/searches/Phat.cgi?id=MP:0004952
